HMGA1 (high mobility group AT-hook 1)
Homo sapiens, ChEA3 tissue library, muscle

Content: genes co-expressed with the factor in samples of this tissue

Co-expressed genes (300):
COTL1 KLF16 FOSL1 RIN1 KDELR1 NCLN KLHL17 ARHGDIA TOMM34 SLC25A22 REEP4 GNB2 TRNP1 MBOAT7 SNRPA ALG3 EIF5A TTLL12 PRR7 FSCN1 NACC1 CLIC1 SNAPC2 PFN1 H2AX
C1orf159 NLE1 SH3GL1 ACD MT2A TRIP6 SEC24C SLC52A2 GALE SLC75A1 TLCD3A RAVER1 STX1A DPM2 PLOD3 LMF2 FBXW9 GPR3 FXYD5 CANT1 CBARP LRRC59 ELFN2 GSTO1 ADISSP
LPCAT1 AP2A2 ZBTB9 ELOVL1 PUSL1 TMEM214 RHOG CLTA PTBP1 PRKCSH AP2A1 RPUSD1 SND1 PGLS NRM FBXL19 NT5DC2 LRRC8A ERCC2 SIGMAR1 MAP1S RAB35 RCE1 SMAGP COPE
MOGS ACTG1 MEN1 SHKBP1 B3GAT3 MYDGF TRIM28 U2AF2 VARS1 RANGAP1 IGF2BP2 KXD1 AP2M1 PRELID1 SHC1 UBE2S TGFB1 SLC25A1 HS3ST3B1 IMPDH1 SLC38A12 MFSD12 TUBA1C DLG4 GRINA
ACTB SRM SF3B2 PHLDA2 HM13 CDH24 ZDHHC18 ZNF581 SHISA5 LIMK1 SPATA2L GNAI2 PIAS3 PPP4C CDR2L CYBA PRAF2 EMP3 RAB34 CSK PCNX3 SLC39A1 ADAT3 G6PC3 PLK1
NAGS PES1 DUX4L50 FAM167A ANP32B SH3BGRL3 RGS19 RNF26 ENTPD6 ACOT7 SNX8 ASPHD1 CHST2 MT1L SMOX DLL3 ARFIP2 CFL1 NSMF VSIG10L SPATC1L PRXL2B EXOSC4 NELFE TMED9
GAS2L1 NYAP1 P4HB AP3D1 PGAM1 AP2S1 AP2B1 GMPPA ASL TFE3 ARF3 UBE2I ANKRD33 AP1S1 TSEN34 GPX1 HS3ST3A1 YIF1B LRRC41 SMPD4 ERLIN1 MVB12A CDC20 AMPD2 HGS
VIM TUBB4B CHTF8 FURIN YDJC MTCH1 MEX3D TKT HIRA MIEF1 SLC25A6 FGD1 PAK4 XPO6 HMGA2 NME4 CD320 BAX YIPF3 RAB13 SRSF9 ATP13A1 ENTR1 TCF3 CLIP2
RUSF1 ZDHHC12 CERS2 SPRY4 RHOC APBA2 TOR2A NDOR1 ARPC1A SCAMP4 ANPEP EIF6 ARHGEF1 MLF2 EFHD2 DRAP1 SLC66A1 FBL CAPN5 TOX2 LYPLA2 SIRT6 SH3BP1 TSC22D4 FJX1
SF3A2 CCDC137 GANAB AP1B1 RNPEP HARS1 MIER2 SLC35B2 USB1 GATAD2A MARVELD1 PLD2 TOR4A PHC2 CNPY3 FKBP1B NECTIN2 PSRC1 ANGPTL4 LDOC1 YKT6 SAE1 CLMB FOXD1 TRIM46
SLC25A39 SLC35A2 COLGALT1 ERF WDR18 TMEM39B PIERCE1 RAC1 PRPF19 SNAPC4 TLCD1 TRIM27 ARPC1B SEPTIN9 MRGBP PEMT TRABD DDOST PPM1G C1QTNF12 NOB1 SNRPB SNAI1 CARMIL2 PDIA6
QSOX2 TK1 ZDHHC8 FKBP1A SPACDR RAC2 SURF4 SLC35C1 CD276 ELK3 PYCR3 ZNF580 SPINDOC NETO2 SF3B4 RPL28 SLC35H1 TPD52L2 POLR2E CSNK1G2 VASP FARSA PABPC1 AXL MAD2L2
